Organism: Rattus norvegicus
Source: miEAA, GO Annotations indirect mature

microRNAs (1):
- rno-miR-192-5p

microRNA set: positive regulation of long-chain fatty acid import into cell (GO:0140214)
